spinocerebellar ataxia 13
Mus musculus, Alliance of Genome Resources disease annotations

An autosomal dominant cerebellar ataxia that is characterized by developmental delay, ataxia, myoclinic jerks, dysarthria, dysphagia and seizure, and has material basis in mutation in the KCNC3 gene.

Identifier: DOID:0050963
Synonyms: autosomal dominant cerebellar ataxia with mental retardation; KCNC3-related condition; SCA13; spinocerebellar ataxia type 13
Parent terms: is a autosomal dominant cerebellar ataxia
Evidence codes: IEA electronic annotation

Associated genes (1):
- Kcnc3 (potassium voltage gated channel, Shaw-related subfamily, member 3): implicated via orthology, IEA based on KCNC3 (Hsa)
